Set: regulation of striated muscle contraction (GO:0006942)
Species: Caenorhabditis elegans
Database: WormEnrichr library GO Biological Process AutoRIF Predicted zscore
Set type: genes predicted for the term from their co-expression with genes already linked to it

Genes (200):
act-1, act-5, acy-3, aldo-1, alh-6, alp-1, ampd-1, aqp-7, asb-2, atn-1, bar-1, C14H10.3, C15H9.9, C18B2.3, C18B2.5, C23H3.2, C44C10.9, C46G7.2, C51E3.9, cah-3, cah-4, cah-5, ccch-1, ceh-18, clik-2,
cor-1, cpna-1, csq-1, ctsa-2, ctsa-3.1, D2092.4, deb-1, dim-1, dlk-1, dpf-1, dsc-4, dur-1, dyc-1, egl-13, egl-15, egl-19, egl-8, emb-9, eps-8, F07A11.4, F09B12.3, F21C10.7, F22E12.1, F32B5.7, F35A5.1,
F35H10.10, F36G3.1, F40A3.6, F43B10.1, F44B9.2, F46H5.7, F49E2.2, F49E2.5, fbl-1, fbxl-4, feh-1, fkh-9, frm-3, fut-8, gas-1, gei-1, glt-1, got-1.2, gsnl-1, gyg-1, haf-4, haf-9, hsp-25, hum-5, idhg-2,
ifa-1, ifb-1, ifb-2, ifc-2, ifd-1, ifo-1, ifp-1, inx-1, ipp-5, itx-1, jph-1, K09A9.6, kcc-2, ketn-1, kin-1, kin-2, kin-29, klp-4, kola-1, kvs-5, lec-1, lec-3, lev-11, lim-9, mans-2,
maph-1.1, mca-2, mct-4, mec-5, mlc-1, mlc-2, mrp-1, mua-6, mup-2, mup-4, mxt-1, myo-1, myo-2, myo-3, ncs-2, ncx-1, ncx-2, nep-17, nep-2, nep-22, nhl-1, nhx-2, nkb-3, nrfl-1, pat-12,
pat-2, pcp-1, pcp-3, pept-1, pes-7, pqn-22, pqn-35, prdh-1, ptr-14, pxl-1, R07E3.1, R09H10.5, rig-6, rpy-1, rskn-2, saeg-1, sem-4, set-30, sfxn-5, sma-5, snf-3, soc-2, sorb-1, spv-1, T03G6.3,
T08B1.1, T12D8.9, T13H5.1, T19D12.1, T21B6.3, T23E7.2, T23F2.2, tax-6, test-1, tmem-24, tni-4, tns-1, tnt-2, tnt-4, tpa-1, trak-1, tric-1B.1, ttr-18, twk-8, ucr-2.2, unc-15, unc-27, unc-36, unc-43, unc-52,
unc-54, unc-82, unc-89, unc-96, vha-11, vha-12, vha-15, vha-16, vha-20, vha-5, W05B5.1, W05F2.4, W06A7.2, wdr-62, Y43E12A.2, Y43F8B.1, Y45F10B.13, Y54F10AM.8, ZC434.9, zig-12, zipt-13, ZK1058.9, ZK1321.4, ZK809.8, zyx-1
